# HOXA11 (homeobox A11)

Organism: Homo sapiens
Source: ChEA3, Enrichr query co-occurrence library
Content: the 300 genes that most often appear with the factor in gene lists submitted for enrichment analysis

Co-occurring genes (299):
HOXA10, HOXA9, HOXA13, HOXA5, HOXA7, HOXA3, HOXA11-AS, HOXD10, AURKB, HOXD11, DDR2, FOS, HOXA6, HOXC10, HOXA4, BHLHE40, HOXC6, HOXA2, PDGFRA, NCOA3, NR2F2, PITX1, VSIG2, FOXC1, OSER1,
TINAGL1, HOXC9, HOXB9, EGR1, CYP1B1, HOXB6, COL1A1, HOXC8, PTP4A3, FOXD1, HOXA1, HOXD9, MSX1, HOXB7, HOXB5, HOXD8, GDF15, CXCL10, SIX1, HOXC4, PRDM1, RUNX1, CDKN1A, SHOX2, LPAR1,
WNT5A, HOXD13, NR2F1, MECOM, ADM, DLEC1, HOXC11, HOXB3, MYC, EVX1, HMGA2, PRRX1, EGR2, TWIST1, TBX15, PITX2, TNC, HOXB8, CPA4, MME, THBS1, PPARG, CCL2, OSR2, GATA2,
HOXB13, TFAP2A, GATA3, GREM1, HOOK2, CCN1, TBX3, KLF4, EBF1, CCN2, PLAU, GATA6, MMP9, FOSL1, FGFR1, LIF, TBX2, MSX2, SERPINE1, SNAI1, CEBPA, COL2A1, EFNA2, TGFB2, DLX1,
PAX6, PXDN, MEIS2, DPP4, CCND2, SOX4, HHAT, CAV1, DDIT4, SNAI2, LOX, COL5A1, IGF2, NFIX, DKK1, CREB5, CCND1, ADAMTS1, IGFBP5, MEIS1, HIC1, WT1, EGFR, IGFBP3, TGFBI,
EMX2, FOXF1, IRX3, SERPINB8, EN1, FOSL2, HAND2, ETV1, BMP4, COL3A1, NFIB, NPRL3, SIX2, FBN2, LHX2, ID1, COL1A2, SGK1, HOXB4, FST, ETV4, SERPINE2, NR4A2, LOXL2, ERRFI1,
CDK6, FADS1, SIM2, RUNX1T1, FOXC2, ZIC2, CELSR1, RUNX2, MMP2, RGS2, POLR1G, FOXA1, INHBA, HOXC13, DLX2, JUN, CAVIN1, PGF, FOXF2, THBS2, ETS1, CDX2, EBF3, PCDH7, FZD9,
ZIC1, PLPPR3, ANK1, SOCS2, IGFBP4, MAFB, HOXC5, COL6A3, ICAM1, ID3, CDKN2A, H19, ADGRA2, EPAS1, IRF8, NNMT, GATD3, FLNC, MLF2, PCDHB16, STC2, ATF3, MELTF, CDH11, TNFAIP3,
MRTFA, LEF1, CYP26B1, FAP, KIF26B, ZBTB16, ACTA2, NR5A2, BCL11A, PTGS1, THBD, BACH2, PRDM16, COL4A1, SMAD7, TWIST2, BMP2, NOTCH1, BDNF, SLC7A11, IRS1, CXXC1, PDGFRB, NPPC, FBN1,
FZR1, ALDH1A2, NOG, VCAN, VDR, LGALSL, FN1, SLC6A2, PLK1, ADAM12, NUPR1, ALDH1A3, CXCL12, COL12A1, ESR1, CSTB, AKAP12, IGFBP2, ATOH8, SOCS3, CEBPB, CDH15, LUM, EBF2, PTGS2,
ZEB2, PTX3, PAX9, SLIT2, EMP1, SFRP1, MYB, PXMP2, PCOLCE, LHX1, PAX3, HLX, ID2, NRN1, PTGER4, ANXA1, MGP, SMAD3, ITM2C, GPRC5A, VIM, MYL9, FOXO1, AXL, SPOCK1,
KCNMA1, ONECUT2, NBL1, HOXB2, PRRX2, OLFML3, IL1R1, NIBAN1, WNT6, LRRC32, FLI1, TBX18, MEF2C, PSMB8, PROCR, TGFBR3, CADM1, OSMR, NDRG1, CEBPD, EEF1A2, DNPEP, ZFHX3, BIRC5
